platelet-type bleeding disorder 17
Xenopus laevis, Alliance of Genome Resources disease annotations

A blood platelet disease characterized by autosomal dominant inheritance of increased bleeding tendency, gray platelets, thrombocytopenia, thrombasthenia, abnormal megakaryocytes, decreased or absent alpha-granules in platelets, and myelofibrosis that has material basis in heterozygous mutation in the GFI1B gene on chromosome 9q34.

Identifier: DOID:0111049
Synonyms: BDPLT17; GFI1B-RELATED CONDITION; hereditary thrombasthenia-thrombocytopenia
Parent terms: is a autosomal dominant disease; is a thrombocytopenia; is a blood platelet disease; is a Inherited Blood Coagulation Disease
Evidence codes: IEA electronic annotation

Associated genes (1):
- gfi1b.L (growth factor independent 1B transcription repressor L homeolog): implicated via orthology, IEA based on GFI1B (Hsa)
